Organism: Homo sapiens
Source: Orphanet rare diseases and associated genes

Associated genes (1):
- NR2F1 (nuclear receptor subfamily 2 group F member 1): disease-causing germline mutation(s) (loss of function), PMID:24462372

Disease: Optic atrophy-intellectual disability syndrome
Optic atrophy-intellectual disability syndrome is a rare, hereditary, syndromic intellectual disability characterized by developmental delay, intellectual disability, and significant visual impairment due to optic nerve atrophy, optic nerve hypoplasia or cerebral visual impairment. Other common clinical signs and symptoms are hypotonia, oromotor dysfunction, seizures, autism spectrum disorder, and repetitive behaviors. Dysmorphic facial features are variable and nonspecific.
Identifier: ORPHA:401777
Parent terms: is a Rare syndromic intellectual disability without multiple congenital anomalies/dysmorphic syndrome; is a Syndromic hereditary optic neuropathy
